Transcription factor: HOMEZ (homeobox and leucine zipper encoding)
Species: Homo sapiens
Database: ChEA3 tissue library, heart
Content: genes co-expressed with the factor in samples of this tissue

Co-expressed genes (300):
CSTF1, AGO1, MAP2K4, SIN3A, GALC, CRKL, ANAPC1, GUF1, VEZT, WDR20, DBR1, PRPF8, KIAA1958, TNKS, CPSF3, ZSCAN21, FOXJ3, TTI1, GSTCD, KIAA1143, XPO7, MTNAP1, CDC23, TMED8, MED20,
COX15, DZIP3, USP51, AMER1, RNF168, PPP4R3A, BPNT2, POLR2D, XRCC5, USP7, SNX5, FXR1, SETDB1, ESCO1, MFAP1, SLX4IP, DROSHA, CKAP5, POLA1, ZNF318, POGK, IST1, RSL1D1, FBXO34, SUDS3,
PPIL3, METTL2A, NEK3, NSMCE3, NSUN4, SPATA7, OLA1, PRKAB2, BRD7, ICE2, PEX19, OARD1, IREB2, ZSCAN9, PRR14L, ZNF610, BTBD7, DDX52, SF3B1, PHF20, LDAH, ZNF138, GEMIN5, ZSCAN25, BRWD3,
TADA1, TCF20, SKIDA1, ZNF792, MSL2, WAPL, PHAF1, RPRD2, RPL5, SEC24B, TXNDC16, VIPAS39, REST, SUV39H2, PRORP, CASK, MED17, STRBP, C5orf22, POLR2B, ZKSCAN5, SMAD9, DDX18, KDM6A, WDR48,
ALDH7A1, ZNF280C, CRNKL1, LIN52, GMPS, IPO9, TCERG1, ZMYND8, RNF34, CDK5RAP2, RNF170, EXOSC2, SMC1A, BAZ1B, BRD8, RCN2, NOA1, SLC30A6, RRAGB, MRPL3, CHD8, MTPAP, ENOX2, ZC3H8, HNRNPR,
EXPH5, SELENOI, TLK2, ZNF740, TRMT11, SRRD, FBXO21, CNOT4, ZFYVE9, ZNF329, ZSCAN12, GPALPP1, SFXN1, INTS2, NUP153, ZBTB33, LMBR1, TTC17, ZBTB24, ICE1, HEATR6, QRICH1, ZNF606, ACTR8, STAU1,
TOPBP1, FANCF, PREP, GGPS1, NLN, PHF6, NR2C1, SMU1, MAGI3, ALG13, HNRNPC, IWS1, TOMM20, CSTF3, KCTD6, MIS12, SMC3, ZNF207, ZFR, XRN2, TPP2, ZSCAN29, TBC1D5, MAPK8, DDX46,
PIK3R4, FAM120B, LPIN2, ZNF334, PRR3, GPATCH2, AHCTF1, HDIP1, TSGA10, SCN11A, EIF3L, POU2F1, PET117, ANKMY2, PDZD8, EMSY, SEC61A2, OTUD3, DERA, CELF1, PDCD7, NUP50, THAP12, AP2B1, DNAAF2,
TFDP2, ZBTB34, BLOC1S5, JADE3, RPAP3, ZNF195, ZFP62, ZNF134, KDM1A, BCL9, GPBP1, WDR19, OSBPL9, RFFL, CSE1L, CDYL, UBE2R2, SENP5, ARMC8, TASP1, SUPT7L, BCAS3, PSME3IP1, AADAT, ZNF391,
DCLRE1A, ZDBF2, N4BP1, YWHAE, PARS2, BUD13, YIPF6, ZBED4, ATMIN, PGBD1, PTCD2, FZD3, VANGL1, NCBP1, ARID2, BAG5, MGME1, PUM1, ZNF776, SETD2, ZNF623, TUBGCP5, FUBP1, PLAA, DNAJC18,
ZNF197, ZBED8L, DENND11, CEP95, RALGPS2, ZKSCAN4, FMR1, AC006978.6, POFUT3, SIMC1, GDI2, ZNF516, ZNF317, MEX3C, MRPL45, ACVR2B, PRPF38A, KANSL2, BRD2, RBSN, RCOR1, HNRNPLL, NAA35, VRK3, GXYLT1,
MSH6, SCYL3, ZNF689, PMS2CL, MSH2, RBAK, RBM12, CFAP263, AP3S2, CBX1, POLR2C, DCAF7, EIF3A, RBM33, ADAM22, ZIK1, SACM1L, RBM41, WDFY2, GMCL1, C1orf52, USP42, ZNF737, HTATSF1, CPSF6
